dorsal spinal cord development (GO:0021516)
Mus musculus, miEAA, GO Annotations indirect mature

microRNAs (24):
- mmu-miR-124-3p
- mmu-miR-15a-5p
- mmu-miR-17-5p
- mmu-miR-1967
- mmu-miR-196a-5p
- mmu-miR-223-3p
- mmu-miR-297a-5p
- mmu-miR-3086-3p
- mmu-miR-340-5p
- mmu-miR-344f-3p
- mmu-miR-365-3p
- mmu-miR-3961
- mmu-miR-466d-5p
- mmu-miR-466f
- mmu-miR-466i-5p
- mmu-miR-466k
- mmu-miR-466l-5p
- mmu-miR-466n-5p
- mmu-miR-5113
- mmu-miR-592-5p
- mmu-miR-669b-5p
- mmu-miR-669n
- mmu-miR-681
- mmu-miR-7b-5p
